Organism: Homo sapiens
Source: DisGeNET, all sources
Class: Disease or Syndrome

Score 0.3 or more (7):
- LMNA (lamin A/C)
- PPARG (peroxisome proliferator activated receptor gamma)
- AKT2 (AKT serine/threonine kinase 2)
- CAV1 (caveolin 1)
- LIPE (lipase E, hormone sensitive type)
- PLIN1 (perilipin 1)
- CIDEC (cell death inducing DFFA like effector c)

Score 0.1 to 0.3 (1):
- ZMPSTE24 (zinc metallopeptidase STE24)

Score below 0.1, mostly text-mined (1):
LEP

Disease: Familial Partial Lipodystrophy, Type 1
UMLS: C1720859
